Organism: Homo sapiens
Source: Probes & Drugs

Targets (5):
- DNAB: biochemical pActivity 5.43
- MAPT (microtubule associated protein tau): biochemical pActivity 4.5
- FTL (ferritin light chain): biochemical pActivity 4.4
- RAD51 (RAD51 recombinase): biochemical pActivity 5.45
- AMPC: biochemical pActivity 4.4

Compound: PD232675
